# mannosyl diphosphorylinositol ceramide metabolic process

Organism: Aspergillus nidulans FGSC A4
Source: Gene Ontology annotations
Aspect: biological process
Evidence codes: IBA biological aspect of ancestor

The chemical reactions and pathways involving mannosyl diphosphorylinositol ceramide, any lipid with a phosphodiester bridge between an inositol residue and the ceramide group which contains two phosphoryl (-P(O)=) groups and a mannose derivative.

Genes annotated directly (1):
- ANIA_04991 (inositol phosphorylceramide synthase aurA): involved in, IBA

Identifier: GO:0006676
Synonyms: M(IP)2C metabolic process; M(IP)2C metabolism; mannosyl diphosphorylinositol ceramide metabolism
Parent terms: is a GPI anchor metabolic process; is a inositol phosphoceramide metabolic process
